deoxyribose phosphate catabolic process
Escherichia coli K-12, Gene Ontology annotations

The chemical reactions and pathways resulting in the breakdown of deoxyribose phosphate, the phosphorylated sugar 2-deoxy-erythro-pentose.

Identifier: GO:0046386
Synonyms: deoxyribose phosphate breakdown; deoxyribose phosphate catabolism; deoxyribose phosphate degradation
Parent terms: is a organophosphate catabolic process; is a carbohydrate derivative catabolic process
Child terms with annotated genes: 2-deoxyribose 1-phosphate catabolic process (2); purine deoxyribonucleotide catabolic process (3); deoxyribonucleoside triphosphate catabolic process (4); pyrimidine deoxyribonucleotide catabolic process (2)
Aspect: biological process
Evidence codes: IEA electronic annotation

Genes annotated directly (2):
- deoB (phosphopentomutase): involved in, IEA
- deoC (deoxyribose-phosphate aldolase): involved in, IEA

Further genes annotated to more specific terms (4):
- dgt (dGTP triphosphohydrolase)
- dut (dUTP diphosphatase)
- mazG (nucleoside triphosphate pyrophosphohydrolase)
- mutT (8-oxo-dGTP diphosphatase)
